22Q11.2 Deletion Syndrome
Homo sapiens, Enrichr library GeDiPNet 2023

Set type: genes associated with a disease
Resource: http://gedipnet.bicnirrh.res.in/

Genes (9):
GP1BB, RREB1, TBX1, JMJD1C, ARVCF, SEC24C, HIRA, UFD1, COMT
